GO term: ATP-dependent protein binding
Species: Homo sapiens
Database: Gene Ontology annotations
Description: Binding to a protein or protein complex using energy from ATP hydrolysis.
Identifier: GO:0043008
Parent terms: is a protein binding
Aspect: molecular function
Evidence codes: IDA direct assay; IEA electronic annotation; IPI physical interaction

Genes annotated directly (7):
- DNAJC5 (DnaJ heat shock protein family (Hsp40) member C5): enables, IEA
- DDX39B (DExD-box helicase 39B): enables, IDA PMID:18593880
- PLK2 (polo like kinase 2): enables, IDA (has input SNCA) PMID:23983262
- SAE1 (SUMO1 activating enzyme subunit 1): enables, IDA PMID:10187858
- STX1A (syntaxin 1A): enables, IEA
- HSP90AB1 (heat shock protein 90 alpha family class B member 1): enables, IPI with PTGES3 PMID:10543959; IPI with PTGES3 PMID:10811660
- PRNP (prion protein (Kanno blood group)): enables, IEA
